Curated gene-disease associations, Comparative Toxicogenomics Database
Organism: Homo sapiens
Each line gives the genes, then the name.

TWIST2 (OMIM 209885) -> Barber Say syndrome
CEP290 (PMID 18327255); MKS1 (PMID 18327255); TMEM67 (PMID 18327255) -> Bardet-Biedl Syndrome
BBS10 (OMIM 615987) -> Bardet-Biedl Syndrome 10
TRIM32 (OMIM 615988) -> Bardet-Biedl Syndrome 11
BBS12 (OMIM 615989) -> Bardet-Biedl Syndrome 12
MKS1 (OMIM 615990) -> Bardet-Biedl Syndrome 13
CEP290 (OMIM 615991); TMEM67 (OMIM 615991) -> Bardet-Biedl Syndrome 14
MKKS (OMIM 605231) -> Bardet-Biedl Syndrome 6
BBS7 (OMIM 615984) -> Bardet-Biedl Syndrome 7
TTC8 (OMIM 615985) -> Bardet-Biedl Syndrome 8
BBS9 (OMIM 615986) -> Bardet-Biedl Syndrome 9
ARL6 (OMIM 209900); BBS1 (OMIM 209900); CCDC28B (OMIM 209900) -> Bardet-Biedl syndrome 1
BBS2 (OMIM 615981) -> Bardet-Biedl syndrome 2
ARL6 (OMIM 600151) -> Bardet-Biedl syndrome 3
BBS4 (OMIM 615982) -> Bardet-Biedl syndrome 4
TAP1 (OMIM 604571) -> Bare Lymphocyte Syndrome, Type I
CIITA (OMIM 209920) -> Bare lymphocyte syndrome 2
TAFAZZIN (PMID 18430085, 25185984) -> Barth Syndrome
BSND (OMIM 602522) -> Bartter Syndrome, Type 4A
CLCNKA (OMIM 613090); CLCNKB (OMIM 613090) -> Bartter Syndrome, Type 4b
KCNJ1 (OMIM 241200) -> Bartter syndrome, antenatal , type 2
SLC12A1 (OMIM 601678) -> Bartter syndrome, antenatal type 1
CLCNKB (OMIM 607364) -> Bartter syndrome, type 3
GLI2 (PMID 16936257); PTCH1 (PMID 16405370, 16936257, 18539553, 19287498, 25559776); PTH (PMID 24803734) -> Basal Cell Nevus Syndrome
CFH (OMIM 126700) -> Basal Laminar Drusen
SLC19A3 (PMID 15871139) -> Basal ganglia disease, biotin-responsive
SMARCAD1 (OMIM 129200) -> Basan syndrome
GJA1 (OMIM 104100) -> Basaran Yilmaz syndrome
OPA1 (OMIM 210000) -> Behr syndrome
DRD5 (OMIM 606798) -> Benign essential blepharospasm
GP1BA (OMIM 231200); GP1BB (OMIM 231200); GP9 (OMIM 231200) -> Bernard-Soulier Syndrome
HBB (OMIM 603902) -> Beta Thalassemia, Dominant Inclusion Body Type
ACAT1 (OMIM 203750) -> Beta ketothiolase deficiency
HIBCH (OMIM 250620) -> Beta-Hydroxyisobutyryl CoA Deacylase Deficiency
UPB1 (OMIM 613161) -> Beta-Ureidopropionase Deficiency
COL12A1 (OMIM 616471); COL6A1 (OMIM 158810) -> Bethlem myopathy
CYP4V2 (OMIM 210370) -> Bietti Crystalline Dystrophy
FREM1 (PMID 23221805) -> Bifid Nose With Or Without Anorectal And Renal Anomalies
FREM1 (PMID 23221805) -> Bifid nose
RFC1 (PMID 30926972) -> Bilateral Vestibulopathy
